Curated Gene Ontology annotations of one organism
Evidence codes: ISS sequence or structural similarity

mitochondrial inner membrane (cellular component, GO:0005743)
- MT-CYB (Cytochrome b): located in, ISS

Organism: Peromyscus truei
